Organism: Rattus norvegicus
Source: miEAA, miRTarBase mature

microRNAs (2):
rno-miR-34a-5p, rno-miR-138-5p

microRNA set: SIRT1
